Transcription factor: NFE2 (nuclear factor, erythroid 2) (part 3 of 5)
Species: Homo sapiens
Database: TFLink, small- and large-scale evidence

Targets, continued:
CPLX2, NEDD8-MDP1, ANKRD29, ZNF225, HEATR6, GALNT14, LTF, DGCR8, CIRSR, GSS, TRAV8-3, PARN, ZFX, POLR2H, FAM135B, TCP1, MISO1, COL25A1, DHX30, NDEL1, GABRA5, ETNK2, SHROOM2, ZNF569, THSD4,
FXYD3, ERGIC3, TXNRD3, ATAD1, C17orf113, RBM43, ASAH2B, P3R3URF, MRPS11, APLP1, NAA20, RNF2, STK35, MRPL13, GRIK1, TRMT10C, CATSPER1, RPL7A, SDS, MYL6, IQCF1, ZNHIT1, AAAS, CYTH4, ZNF519,
SEZ6, FGF8, ZFP36, CSNK1G2, SPATS2, GPM6A, PALMD, ST14, RITA1, BCAR3, ZNF763, PGF, PPDPF, AAGAB, ABCF2, GPX7, KHNYN, SLC39A5, ZNF497, ARRB1, KBTBD6, ADIG, CDK1, MED13, CARNS1,
RPP30, ASAP2, MT-ND2, BCL2A1, IGLV3-12, RTN4R, POLR3E, ACAP1, CRISPLD1, ITIH1, CFAP20, SEL1L3, RPL17-C18orf32, PPP1R3B, DEFA3, NEDD1, GXYLT1, LIMCH1, CFAP99, SH3BP2, ARHGAP11A, SDF2, ST8SIA5, RIBC2, HOPX,
UNC13A, TMEM121, CD86, STH, NIM1K, PLCXD3, ZNF133, SPATA22, EVI5, TUBE1, ACO1, GPR153, SGMS1, C2CD5, SYT1, TSC22D3, PKMYT1, MIS18BP1, HELQ, PLEK, TSPAN15, NAPRT, PBRM1, DTX3L, ARNT2,
ZNF548, VAMP7, SMIM14, FEM1B, CPAMD8, KATNIP, RUMY4, NUBP1, AP2A1, TGS1, CILP, RBM23, SANBR, MKLN1, LYPD5, KIAA0232, DEPP1, DOK6, GALNS, THSD8, ANKRD10, HAUS5, PRKX, SULT1C3, LSM2,
SUN1, WDR41, ZC3H14, PLXNC1, POLR2G, DCLRE1B, ARCN1, RAB23, FRS3, CSDC2, MMP9, VIM, PLD2, TBX10, TCERG1, ATF2, DNMT1, USP9X, SRI, FAM216A, SORL1, CBX5, MPST, LRIT3, PYCARD,
GPATCH2L, ACP5, CDNF, INAVA, ARL5A, XPO7, HYDIN, NPAS1, C2CD4C, FOXG1, ZBTB45, TMEM256, KHDC3L, TBC1D1, KCNH7, AGTPBP1, ADAT3, CACNA2D3, KERA, MRPS10, STYX, PDE4DIP, FAT4, SLC25A33, DYRK2,
ZSCAN18, RAB25, SNRPN, SCRT2, MOGS, KRT15, TSPO, RPN1, PCNX4, CNOT1, PPT1, TMUB2, RASGRP3, KDM6A, HRC, LARP1B, VDAC1, NDUFC2-KCTD14, PPP1R11, UHMK1, GPRC5B, ACTR2, SPX, OPHN1, TWIST1,
ESRP2, OGFR, GFUS, PARP2, NEK7, DSCAML1, LHFPL2, ZNF880, VSTM2A, ZBED5, CASKIN2, PITX2, CBL, CFAP418, FAM120C, B3GALT4, PKD1L3, HPN, MRE11, MTRF1, GPR146, TRIM5, RSRP1, SH3GL1, DDX28,
KPNA4, ZFAND5, ARTN, DDX59, ZNF592, METTL6, RGS19, NHP2, USP7, KIFC1, FAP, PPM1J, IGLV3-32, RTN1, PBX4, RAB12, LOC102723971, GPR4, ANAPC11, PHACTR1, NCALD, TACC2, DLG1, GALNT15, PRRT1B,
MZT2A, CASP5, TTI2, TM4SF19, HAT1, ADCY9, FSCN3, DSC2, ARAP2, GAPDH, SPSB4, AKAP9, MTUS2, GALNTL6, NOVA2, CCT3, MMUT, ZBTB8B, MARK4, STK32B, SMC1B, FUBP3, RBM17, ARPP19, MIEN1,
CAMTA1, SWSAP1, HERC6, GDF11, RGMA, DTD1, VTA1, ATF6B, RLIM, ZNF654, RAB33A, ADISSP, CCDC63, MCM10, IRAK1BP1, CHKB-CPT1B, C3orf80, TUBA4A, PPP1R3F, HMGCL, CMC1, SPOP, FBXL14, TFAP2A, NR3C1,
PSCA, SPAG5, ENTPD4, GPR148, NOP9, BLM, TPRA1, SERPINB13, MUC5B, SLC37A3, TPMT, PDIA5, ZRANB2, FGD3, PLA1A, TBC1D23, SH3BP5, SMG6, MAD2L1, LAPTM4A, PLEKHA7, SBK3, HHEX, GSTO1, GNB1L,
TNFRSF21, HEXIM1, CBX8, PFDN1, SAMD12, ANKRD49, SS18L2, KCNB1, RRN3, MMP24OS, BBLN, MS4A14, LGALS12, ATXN3, SNCAIP, FAM13B, EXOSC6, CALR, RPL39L, MMP2, PRXL2A, PES1, MED28, SKI, PHLDA3,
WNT5A, LOC102724159, WARS2, ZNF382, AGR3, SLPI, CD274, PDLIM1, CEP85, ZNF517, GIGYF1, FAM174B, MPIG6B, CIAO1, CNN3, PRND, MLXIPL, GADD45GIP1, AQR, TERF2IP, DCUN1D4, WDR74, MON1A, ZNF41, DNAJB14,
SPMAP1, PGK2, CEP290, NUDT17, PGAM5, RBP7, STX6, AKAP8, TMBIM1, PLEKHA4, PARP15, PIDD1, MEI1, SERPINE1, OR4K17, SLC9A1, F13A1, C1orf159, PARP1, RPL27, DZIP3, ENDOG, RSAD2, PSMD10, ATP5MF-PTCD1,
ASIC1, FBXO48, ZNF274, CDC23, SP4, FBXO25, CHML, CRYBG2, GLDC, HBS1L, TSHZ3, NOP56, PFKFB2, PTPRJ, CDC26, YWHAG, CLTB, STAU1, RPL14, TUFM, MYH15, TMED7, SRP68, NTRK3, CLECL1,
ZNF717, PIWIL4, TCEA1, S100A8, GOLPH3L, UGT8, TEP1, RNF13, NCKAP1L, MEA1, TRGV9, MEF2C, ZBTB7A, RIF1, ARL2-SNX15, KANSL2, ACTR5, NEURL4, DTWD1, COL9A3, SFTPA1, PM20D2, STX1A, TRBV6-4, EMC1,
AMN1, IL27RA, EED, AUP1, CPQ, CEACAM6, PCDHGC3, SASH3, UQCR11, ZPR1, COL4A6, TNRC18, ZBTB35, RETREG1, ROBO4, LAMB2, NPHS1, BCL3, NUP153, KLHDC2, PLK1, RPL3L, CBLB, DIP2B, ZNF805,
TNFSF11, TEX10, ZSCAN2, SNRNP35, SLC4A1, KLHL32, SLC44A1, RAD18, TRAV36DV7, CNBD2, ZNF622, TMEM14C, GSTM5, CYP27C1, PBDC1, PRPF40B, EFEMP2, MRAS, LASP1NB, MATN2, MMP8, ZDHHC13, UCP2, ZWILCH, WNK1,
GPANK1, IQUB, LNP1, CPNE3, LNPK, MED21, ANKH, GCH1, FTSJ1, COPB1, CDC25C, ANKRD11, UBE2J2, SNAP23, ABLIM2, GML, TFIP11, C1orf216, HCAR2, KRT3, PHF21A, RTN4, BIRC2, PPP2R3B, PITPNM2,
DNAAF11, MAT1A, PRXL2B, NPY2R, ANKRD23, OSGIN1, RAI14, SOX5, BUD13, ATP5MF, ZNF639, UBB, ANKRD40, MRGPRX4, PDCD5, KCNQ5, SIK2, AQP2, DOCK2, WSB2, GPAT3, FUNDC1, TLK2, MTRF1L, DNAH7,
SZT2, STEAP1, THRA, DMXL1, SNRNP48, MEPCE, WASHC3, METTL22, SLC35B2, TBC1D17, CNPY3, LPIN3, NFKBIB, RHOU, PLA2G15, KIF14, FAM20B, DOT1L, SCGN, RNF217, LLGL2, NPRL3, TSPAN4, HDIP1, LRRC70,
PLA2G6, PVALB, SPINT1, ZNF587, CPNE2, TAL1, ABHD6, CREG1, POLE2, DYNLT1, ZNF33B, PISD, PAFAH1B3, EOLA1, PLEKHH1, LANCL2, ASB8, GLYATL2, SLITRK5, ZNF629, DVL1, WDR45B, GOLM1, PPP1R3C, MRPL14,
MYADM, CSPG5, NTHL1, PEAR1, BRD7, MORN2, PIGC, HIBADH, MBD5, PITX3, AKAP1, SNCA, METTL25B, RBM39, KAT5, HDHD2, CRY1, TSSK2, ZNF473, TMEM247, PCBD2, SERPINB1, RNF185, FIZ1, EYA2,
TNFSF13B, HTD2, PLAGL2, ARL16, MOGAT1, GOPC, LSM1, UBE4B, CDHR1, RAB11FIP3, GFRA1, TRGJP1, SMKR1, DIDO1, PLA2G2A, ZNF92, SCAF1, SMYD1, MYCN, SLC2A3, RPS3A, WAS, EXOSC9, B4GALT2, ELOVL6,
CBFB, BRINP3, PIGL, PANK2, CDIN1, ZNF699, KCNMB3, H1-2, MAU2, C6orf120, BNIPL, DCDC2, PEF1, GPX1, DMAP1, ZNF879, TAF1C, FAXC, LOC102724594, PDE4A, MBNL3, TOMM5, CYFIP1, RBM4B, DNAI1,
RPE, TXNDC11, ETFA, AKAP11, TMEM208, POLD4, M1AP, RNF175, MOCS3, IFI44L, FRG1, FLOT1, SLAMF9, NDUFC1, MTCL2, JKAMP, MOB3B, OGT, USF1, GLIS3, ATOSB, JADE2, PROCA1, RDH16, ZBED1,
ZNF541, SLC38A8, TGIF1, CCDC157, DEPDC4, GOLGA2, ROGDI, TREX1, RTEL1-TNFRSF6B, IKZF3, TTC21B, MTMR14, SLAMF1, TPGS1, GTF2I, MARS2, HHIP, GCK, SUMO2, HNRNPUL1, AKR1C2, RET, TRMT2A, SIPA1L3, C19orf48P,
POLB, UBXN2B, RHD, HMGCS1, ZSWIM9, TTF2, EZH2, CHST8, TRAV22, ASB5, TTC34, ZNF764, HAGHL, TBL3, MFSD2A, DROSHA, ARF5, FRMD4B, TIFA, CASTOR2, MXD1, IGSF21, DNASE1L1, LLPH, MPP2,
KLHL13, ARL10, TSPAN5, ALK, MYCBPAP, FLVCR2, MBOAT1, KDM7A, AOC3, TNFRSF25, ATP5F1D, PFN2, AEN, RPA2, TRIM26, C3orf38, ITGAX, CEMIP, TIPIN, PPP1R12C, SLFN5, ATP11B, WDR54, ABCC10, POLD1,
RELN, HAX1, HNRNPD, CLIC6, CASTOR1, SFT2D1, EPM2A, INPP5K, RCC1, HMCN2, CHURC1-FNTB, CFAP97D1, MINAR1, INPP5E, WNK2, IFT140, RALGPS2, ZNF593, ITGAD, DRC11, ADCY3, SLC10A4, SCARA5, ACAA2, NKIRAS2,
CLSTN3, RTTN, COQ10A, MECOM, DDX19A, CTH, BTBD1, KRTAP5-6, S100A6, SFTPC, HMGN1, RHOBTB2, TBK1, RMI1, RHOJ, LARGE1, C3orf49, SKAP2, QRICH2, NME9, COQ3, C16orf90, KIF6, GOT2, ELL3,
HADHA, ZNF606, DAZAP2, ZC3H7A, XPNPEP1, PIERCE2, ATAD5, SULT1A2, ELOF1, CFAP410, CSE1L, ZSCAN21, NRP2, TRBC2, TRAF6, CDKN2A, PNMA2, SUMF1, REV3L, NYAP2, MAMDC4, FHL1, KCNJ8, TMEM25, ALAD,
SAMSN1, ATOH7, ECEL1, UBE2R2, HOMER3, GSG1L, SAFB2, RGS9BP, KLHL11, EBF2, ARHGAP6, MFSD1, SLC44A2, EXOC1, SLAMF8, DLG5, SYNCRIP, TAF9, TSPAN7, BTG1, PLCH1, NDUFA10, SRSF4, ILK, ZSWIM2,
DOCK9, LRTM2, SHARPIN, TSR3, RTEL1, RAB8B, GPSM2, PRDM16, TEC, CEP41, CCL2, SUN2, SLC41A1, C11orf91, FGF5, CHST13, EBI3, ZMYND12, HLA-B, LIN28B, ZNF711, SLC4A2, GPC3, CDHR4, NDUFAF2,
ZNF484, SLC38A7, AUTS2, CMTM2, MYH10, HOMEZ, OR6K2, PLAC8, TXNDC15, ZFC3H1, LYPLA1, MCRIP1, PKP4, UPP2, PMM1, DYNLT5, FAM187A, NMNAT3, ZNF529, WTAP, PHF7, CEP63, CNDP2, COPZ2, GJB6,
PELO, MGAT3, TEX22, LGALS1, WDR73, SOWAHB, CTNNA2, TRAP1, SMAD7, SIRT2, PROSER3, ATOSA, NYAP1, PDCD11, OIT3, ZNF395, EGLN3, ITFG2, PRM3, RNF135, HEPACAM, TMEM138, CDC14B, PANX1, ZBTB1,
IL13RA1, SERTAD2, MAPKBP1, FAM110C, BBC3, NKD1, OMP, SMIM7, SLFN11, CACNA1G, PTPN21, ONECUT3, FHIT, SRGAP2, CORO1B, PGPEP1L, ORMDL3, TRAV13-2, GLRA3, DNAJC28, ANTKMT, SOCS5, TM2D2, LMNA, ETFBKMT,
UBR3, ADGRB1, ZNF286A, RAB35, MOG, CDADC1, GLUL, FBLL1, KLHL2, SCN1A, PAK4, PDXDC1, FAABTP, CCDC88A, NR2F2, ARPP21, RTP4, ASPRV1, FBXO11, CPSF4, ABL1, HOXB2, MTOR, PKLR, CCDC117,
CALU, NIT2, NPAT, ERG28, CFAP210, MX2, NIFK, UNG, FSTL1, HMGN3, FANK1, KDM5C, OR4D9, CLDND2, SGMS2, ZNF610, FSTL4, THAP6, SIRT6, SKP2, PRDM12, CLASP1, POU6F2, RAB2B, PDE4D,
NRSN2, FOXH1, F2, TMEFF1, HIF1A, TOE1, ST3GAL2, SH2D4B, CDK2AP2, CCNF, CBR4, CA13, SH2D2A, RDM1, CD300LD, BAIAP2L2, SNX33, LSM10, TYW3, TIPE2, RAI1, ZBTB33, CYP2S1, TMCC2, AGPAT2,
POLDIP3, CMTM6, VEGFC, NMUR1, RHOBTB1, ARMH1, ZFP91-CNTF, GALT, FCF1, CALCRL, BST1, DPEP2NB, SH3GL2, ZPBP2, ZNF302, DHDH, PIMREG, CARHSP1, PRDM9, ZNF836, FAM204A, SELENOO, SYDE1, HPS6, ADORA1,
MICOS13, PKN3, B3GAT3, ALG12, SH3RF3, TRPC6, CDC42EP2, PABIR2, DENND2B, ZFR, ZNF583, YME1L1, BATF3, TEF, C1orf141, B2M, CCDC62, GLIPR1L1, MAPRE3, VWC2L, NETO2, GPAT4, TCERG1L, MGAT1, FOXD1,
NOD1, FGFR4, CLEC16A, MROH1, IL18RAP, TSHZ1, HOXA13, SGIP1, ARID5A, PKD1L2, KIRREL2, CHI3L1, MFSD8, MYEOV, KCTD11, HLA-DRA, CCNL1, ZNF738, PLXNA3, EVA1C, PRPF39, FUT5, CA14, SSX7, ALX3,
RABEPK, TMEM275, ALCAM, THOC6, FBXO4, KLC4, IQCC, THAP9, PPFIA4, NFRKB, CKB, SRC, LCN2, RASAL2, KIF5A, USP34, NAPB, TIMELESS, TNFRSF11A, ESPL1, DCHS2, CD151, MRM1, FAM199X, SYPL1,
DCTN2, KIF5B, UBXN4, CEP120, ENTPD5, NT5C3A, RIN2, ARHGAP10, TRBV5-3, NDUFAF1, KLF7, LCN6, RTN2, FGFR2, CDK11B, OS9, LOC441493, DTX4, ELMOD2, KCTD7, GPR160, ELK1, PNP, ZNF8, C8orf76,
TRAV16, PADI6, COL18A1, BCDIN3D, ANKRD36B, NCEH1, ZCCHC17, TMEM143, ZNF449, SLC1A3, PNMT, FAM168B, XRCC1, MAD2L1BP, ENTREP2, SMIM9, IAPP, GNAT2, ERGIC1, PRKCA, PCSK4, MBD2, MBNL1, SH2B2, ZFAND2B,
MRPL46, CCDC190, NALF2, MTHFS, GIT1, ATP1B2, SDSL, COL5A1, ASB3, LASP1, ATP13A2, TEX52, H2BC3, KALRN, AQP5, SEC31A, CA1, SCFD1, HYCC2, SETD5, LRFN2, KLF15, NUDT8, CYP27B1, TMEM8B,
SSBP2, CD200R1, UTP3, GALNT10, GRXCR2, UTP15, ZNF799, GABBR2, COPS7A, LRRC58, SMAD5, EVI5L, TMEM186, DHDDS, CCSER1, RBM15B, FERMT2, TMTC2, LACC1, EXOC5, SAAL1, CSTA, GSX2, NHLRC2, RORC,
CBLIF, COPS9, METRN, HOXA6, SLC25A25, RBIS, NAP1L5, C1QBP, ABCA6, SEMA7A, FBXO46, NAAA, PACRG, VPS54, TMBIM6, ZNF391, EPB41L1, GLRB, KIDINS220, ATF3, TMEM178B, CXADR, BNIP3, FDFT1, EEA1,
SH2D6, HBD, DOCK7, KIF26A, MINDY3, TSPYL2, MTHFD1, PRRC2C, BICRA, TMEM106C, KRTAP27-1, GABBR1, LYZ, TMEM258, TIMCC, MBD3, PCGF6, P2RX5, CSPP1, FAM107B, FADS2, RAB13, L3MBTL3, OBI1, SEPTIN3,
SHISA5, CFLAR, FRMD5, MCM3AP, SETD9, ZNF394, ZNF16, PXT1, NEMF, SMAD1, SLC16A7, PGAP4, STARD10, LRP6, ZRANB3, PLEKHA1, FBXO9, RMND1, EIF1B, LIAT1, SELENOI, MLLT11, SEC31B, SLC13A2, LTV1,
ZNF195, PCBP2, SCN1B, PAK6, RILP, SLTM, SEC22C, TSPO2, SLAIN2, SNN, DCST2, TIE1, IFNA6, ZNF613, IFITM3, XKR9, CENPT, PODNL1, PPP6C, PPIA, VPS37D, LCN8, MAPKAPK3, TP53I3, INTS2,
C5orf15, KCNB2, LMBR1, ACSL5, CUL9, PACC1, IL13, SFR1, PHOSPHO2, JUN, NDUFB4, UPF1, PPTC7, TRIM58, ST8SIA1, ZNF347, OTUD6B, ZNF235, KLHDC1, PRRC1, ADGRG3, TSLIG2, TBC1D10A, EPOR, SLU7,
QTRT1, PPP6R1, PTPRCAP, ZNF219, FECH, TAPT1, PLEKHG5, S1PR2, MLYCD, KLK7, CPAP, MAP4K2, ZNF696, TCP10L, SDK2, LSM7, CENPU, TRIM11, PPP4R3A, CAPN2, TYW5, RBM45, THEM6, C1GALT1C1L, ZNF835,
CARF, ZMIZ1, GCLC, PPAN, MYLIP, ZNF174, HUS1, PLEKHM1, TRO, STAB1, GORASP1, GNA11, KCNT2, MAF1, ATP2A1, PRKCD, IL32, POMGNT1, CHRNB4, LRGUK, CHP2, SPATA6, MASP2, DSTN, SLC6A11,
ODC1, UBE2D1, BEAN1, CMBL, ZNF615, TBC1D20, NCBP3, PXN, SREK1, UPRT, HIBCH, TREX2, LEPROT, TTC22, TRIM33, GNPTAB, QTMAN, TIGIT, SOX7, CCDC81, GASK1A, ANKDD1A, FAR1, ERBB3, MAP3K7CL,
NPEPL1, NOB1, GPR141, GDPD3, IFI35, SLC35E2A, PPP2R5E, IKZF2, GHSR, RTL5, ZFHX2, CERS3, PDZD9, KRT6A, STAR, ZBTB8A, CES2, ACKR3, PIH1D2, FBXO43, GPS1, SF3B3, VMA22, RPUSD1, PCBP1,
LMCD1, TMEM59L, SLC2A9, MFF, TRIM45, SLC35F5, NCAPH, SLC5A3, PCDHAC1, KRT2, PCMT1, UBXN2A, TMEM237, C19orf47, ZNF469, OTUD3, DDX19B, OSBPL7, LONP2, MAGEF1, ESR2, SLC25A20, POU2F3, WIPI1, FER,
ACO2, ZNF704, B9D2, SGO1, ARFGAP1, SEC61A2, WDR3, OSR2, NUDCD1, ING5, VXN, PRMT5, ZDHHC20, SYS1-DBNDD2, CDC123, OSTF1, MOB1A, FAM133B, ANO5, FOCAD, IDH3A, SPEF2, MEIS3, ATF7, TCEAL8,
MED7, ACAD8, KRTAP12-1, USP41P, DENND1C, IER5, NKRF, C18orf63, CNBD1, SLC12A9, TTLL6, B4GALT4, ZFP64, FNTB, TMEM126B, RNASE12, CLASRP, HTR2C, PSPH, LMBRD2, SLCO4C1, RNF220, NUDT9, NIPSNAP3B, VEGFB,
MAPK10, IP6K2, PHF1, SPTSSA, DLX1, SLC4A10, CLEC20A, RAPH1, CCDC39, CYRIA, NPAP1, ARK2C, PTPN12, SCFD2, PTER, SPTY2D1, GTF2A1L, RABGAP1, ITGB7, CKAP2L, RIC8B, TMEM51, PNPLA4, SLC47A1, NATD1,
COG4, TRBV9, SLC22A7, ZNF625-ZNF20, RBAK, TAF6, CAPZA2, GCSAML, SPATA6L, PRPH, CWF19L2, WDSUB1, MYL12A, PEAK3, TRIB2, SPAG8, GNPTG, AZIN1, CXCL12, TRBJ2-5, XPA, SPMIP2, HAUS6, VARS1, MPO,
CYB5D1, ZNF580, TRPM6, RAC1, CRADD, NFKBIA, PJA1, TTC17, ZDHHC9, C1orf226, GSX1, PAG1, OR52A1, WDR62, ZNF7, BRIP1, HLA-DQA1, ACTB, SRGAP3, SQOR, GPR12, TRIM14, TRDJ1, ARHGEF6, APPBP2,
SBNO2, RBM42, EMX2, TMEM69, LRRC27, SREBF2, FOLH1, TMEM234, DHCR24, SIRAL1, NPBWR2, CLIP4, SDHC, UST, SCN2A, BMF, DEPDC1B, TNFRSF10A, PLCXD2, SACK1A, ROM1, IFTAP, OTULIN, SPOCK3, ANXA3,
HSD17B10, UBE2E2, RC3H2, KLLN, MCTS1, FOS, TAF1D, DYNLT3, SIRPB2, NT5DC2, DTL, KAZALD1, DBNDD1, PDE2A, PLXNA1, NR4A2, ERO1B, CD83, SLC6A7, NEK2, PCIF1, NDUFAF5, ADGRG1, AQP10, CCDC196,
NOMO1, PYURF, COX20, ZBTB37, HTT, CHRNA1, NID1, RESF1, PDCD2L, CASP9, PREB, WDR19, NCAPH2, SMARCA1, KDM8, CRACR2B, TIGD1, FRMPD2, HTRA4, SLC30A7, MAMSTR, SF3A3, IGLL1, VTN, AMIGO3,
TSPYL1, UBE3B, DDX20, TZMP1, VDAC2, PTGDS, ABTB2, RIPOR1, SLC43A2, LEPROTL1, TRAM1, ANG, BCL2L12, PLPBP, JMJD1C, GTF2H4, AP1AR, ANKRD17, DUSP10, CTHRC1, PSMC1, SGCA, PMAIP1, TWF1, CLXN,
GADL1, CHRNA4, SLC6A19, ZCWPW2, AGPAT1, SLC6A16, SLCO5A1, TMEM210, CDKN2B, FAM117B, HACL1, FRMPD1, MPZL1, ZFP69, APH1A, DNMT3B, ARPIN-AP3S2, TEAD3, RACGAP1, BTG3, AKAP3, NAA80, MCHR1, PDZRN3, GNE,
CLHC1, FUNDC2, RGMB, STUB1, C19orf73, ATP13A1, TASL, CLEC6A, CCL25, WDR13, IFRD1, FGR, TEKT3, CACNA1A, CISD2, POLR1C, REEP5, DEPDC5, MIGA1, PTGS1, ATF6, INTS13, COG7, DNAJA1, SET,
CTNNA3, CACNA1D, ZPBP, FKBP3, LIPT2, HSPB1, SLC11A1, SERPINA3, VPS35L, ATOH1, CA7, KCNK12, MCAT, NLRX1, SEMA3B, CSTF2, BHLHE41, MST1, H2AC1, SEC11C, KMT2B, CDK12, EXOC4, RAD1, KDM6B,
ZFYVE21, ZNF404, ASB6, CWC22, TMEM184A, RPL37, GPR37, DALRD3, TIGD5, LOXL3, RARRES1, CA11, AP2B1, OR8K1, WDFY1, PITPNA, RAP1GDS1, TUBGCP6, FN1, CENPS-CORT, COX8A, OCEL1, TSEN15, LMO3, GJC3,
TFB1M, INSYN2B, P2RY8, SRGAP2B, TINF2, DYNLL2, HMGN5, SPATA4, PRR18, DNER, HTRA1, LOXHD1, LIN37, ANKZF1, SERPINB2, EPPK1, PLCZ1, USP19, TRMT112, TRPM2, EIF2AK1, RAPGEF5, EMC9, NFATC3, C3orf86P,
SRRM2, USP13, OR12D3, ATL1, CFAP45, ATXN7, NDUFS6, DBR1, HMGA1, C12orf43, ZNF253, HAGH, LZTS1, OTOA, RTBDN, ENOX1, PUS7L, ZNRF3, ASF1B, GFPT2, MIEF2, FAHD2A, THAP3, YY1AP1, ABCB11,
ZNF781, CCDC3, NUDT14, RCOR2, PSMB6, ZNF707, MIER1, ARMCX4, SIKE1, KIF27, CYREN, P2RX1, KRT74, RBM33, BCL6, ABCB9, RPS26, TCEANC, NAPEPLD, ANKAR, ANGPT1, PHF23, RAET1G, TRAPPC8, CLNS1A,
TRIM47, DNAH8, KCNE2, CEP85L, DAD1, ECT2L, TRABD2A, GATD1, IDH2, PDCD7, HES6, ATG2B, COA5, PWWP2A, CPA1, DEF8, RGPD8, SCAMP1, STX12, RUFY1, BTNL3, ZFP82, ASGR1, DECR1, PTPRE,
NOS1, ARAP1, YWHAE, RPTOR, NR1H2, RGS18, PRX, SEPTIN7, EEPD1, HERPUD1, TRPC1, PDE7A, PSME3, RRBP1, COL20A1, HOXA4, CLDN1, PKNOX2, A4GALT, C1orf198, NMRK2, EFS, PRSS35, HBB, TRMO,
RPN2, CWF19L1, VPS72, ATG7, WARS1, CASK, SPAG1, EPCAM, ANTXRL, POLR1D, OLFM3, CGNL1, TENM4, EPHA3, NRCAM, FAIM, LRRC56, OR51D1, MAST4, ELP1, RAB27B, SLC25A47, MYL12B, RASSF7, PRRC2A,
MCTP1, CD53, HCAR1, RALY, EIF2S3, FLT3, PARK7, NPW, KANSL1L, RPS15A, CCL26, SPINK2, SETD7, PPP2R3A, UBL7, TMPRSS9, WDR93, GPR158, ANO9, NEURL1B, SLC30A9, SLC45A4, ATP6V0B, WBP2, XBP1,
HPS3, SEM1, TGM5, ALS2, DNAJB1, BTK, OSBP2, DAZAP1, TMEM68, AIFM2, DCAF8, POGLUT3, NKIRAS1, AIG1, RSBN1, ZNF655, AGGF1, VCPIP1, TUBA1C, BAZ2A, ACKR2, TRERF1, CHD6, PRAME, MKRN3,
CADPS, COBL, TMEM116, LGALSL, IKZF4, RCE1, TEX50, RAD23A, CACNA2D4, TUBA4B, ODF2L, NIPA2, GKAP1, PPP4R3B, RPS12, FKRP, DHFR, MAIP1, PPIL3, ATG10, FAT3, HMOX1, YTHDC1, SMARCB1, MRPL55,
ACCS, BRME1, GANC, GABPB1, COPS7B, CDKAL1, LY6G6F, C2orf69, TMEM107, IQANK1, MRTFB, GBE1, OR52E2, GTF2H2C, HSD11B2, RMND5B, MRPS6, SCAND3, RABIF, SSBP4, PPP1R42, SLC28A2, CSKMT, NOA1, GPSM3,
ZFP14, SERTAD3, JUNB, DCAF16, NBPF14, MAN2B2, ATG4B, KIFC2, PET100, ADD2, CCDC116, EIF3H, ARX, CYGB, SRSF5, SACK1F, PNMA6E, MPRIP, MROH8, ZBED2, C4orf33, SPSB2, PEX7, CXCR6, CUTA,
SOCS1, ZNF384, NOAZFP, OSMR, AKAP10, TCP11L2, EMILIN2, GSPT1, VAV3, ZFP62, PELI1, RAET1E, ECRG4, ZNF516, ZNF202, PRSS51, ST7L, VEZF1, TNR, DUS2, FSIP2, CD44, IRF2, ZHX1, PYY,
ANAPC7, COXFA4, RAB11A, SHLD2, IDI1, CD226, DOCK8, RRM2B, SFMBT1, HYLS1, SNRNP25, TRBV6-2, MT-ND4, NUMB, TBC1D14, DUSP7, CYS1, TMEM229B, TMEM185B, CRKL, XAB2, MIA2, IDS, ZNF205, LRRC2,
NFE2L1, SLC39A11, LGALS8, UGT1A5, ARMC9, ITGA1, CLEC12B, C2CD2L, USP35, MYO16, ZFPL1, TUT1, MAP3K8, EIF5A2, MYOF, SMCR8, PHF20L1, PLTP, B3GALT6, TGFBI, ZNF470, ZNF20, RPGR, TRPV2, DEXI,
VPS26B, TRBV13, ZGRF1, RXYLT1, IL12RB1, UBR4, UBE2W, CFP, CACYBP, TP53I13, ACKR5, GPR108, UBAP2L, BLOC1S3, NDUFAF8, RAB3A, LBH, ITGB5, VCL, ZDHHC2, HECA, UBAP2, BCAS3, COQ8B, IFT20,
NUCKS1, SAXO1, OTX1, OARD1, E2F6, C6orf89, PPFIBP1, FAM20A, USH1G, LRRC3C, HOXD1, PLCB2, TOPAZ1, PDCD6IP, APOBEC3C, HNRNPA1, CEP68, TNS3, SGCZ, KCTD3, LBX2, PLA2G4F, DCUN1D2, CARD17P, SMG9,
PAPPA, TMEM98, ERC1, ZFP91, RFNG, TNIP3, NLRP11, CYB5R1, ZNF416, SLC2A10, THBS2, TOMM40L, ANKRD30BL, NKX3-2, TACC1, FBRS, SPG21, AIDA, LZIC, EPC2, ANKRD18B, CCDC150, LY96, EPB42, BCOR,
THTPA, C12orf56, PLCB4, RUMY2, ACTR3C, SCGB3A1, RAB1A, LYPD6B, NUDC, RPL22L1, RFK, EIF5, RNF144A, FMO2, LMTK2, WDR70, SLIT2, NXT2, ICAM2, GBA2, FKBP4, CD40, TRIT1, GLMN, NRBP1,
DLX3, XRCC6, ZNF436, STK26, DYNC1I2, MCU, ANO7, C4orf36, POLR2K, ESCO2, KIF23, TXNDC2, UTP14A, NPDC1, MINDY4, TTR, ZNF471, CYB561D1, CEACAM8, NUCB1, NAP1L4, RYR3, PXYLP1, ATIC, POC5,
PRSS57, RAB36, KEL, TRAF7, LCTL, VSIG2, PBK, COX6A1, KRT1, NBEA, BCL11B, GPR35, S1PR1, KLF5, C11orf71, GOLGA7, TRIM4, ERCC6L, DENND6A, SOD1, MARVELD2, CDC14A, EPB41L4A, ATP6V0A4, PAK5,
PIGX, CNTD1, CACTIN, HAS2, POMC, GRAMD2B, BRPF3, ANXA2, SLC46A3, DBF4B, PARP11, LEPR, NAA40, MAST2, GSTM3, VPS52, CYP2W1, CFAP251, TMC6, POPDC2, NRXN2, PKP2, REN, TALDO1, KLRF2,
SLC35F6, TMEM177, KRABD2, NUBPL, RRP1B, PCGF3, PSMA5, DCAF10, DIS3L, VRTN, HMGN2, RTL10, RWDD3, RIMS3, LURAP1L, ATP6V0C, TUBA1B, NANOS1, HAUS4, FAHD2B, NEK10, PTGER2, BEST4, EYA3, TSPAN2,
POLR2I, ENHO, ESPN, SREK1IP1, RPL36AL, IGSF10, DYNC2H1, MRPS24, RAD51C, AP2A2, OR6C70, VLDLR, LCLAT1, TBC1D15, BNC2, PIF1, LAD1, HINFP, BOD1L1, CDK5R1, CDC45, HEMGN, ZNF518B, DHRS12, KRABD5,
STARD8, ATP6V0D2, SYAP1, PIP4P2, SCML4, H2BC5, PDGFD, SAMD10, LSM14B, PRF1, LCE3A, FYB2, MAPK1IP1L, CAMSAP3, PLBD1, PGBD2, TAF4B, SMIM35, RPA3, PLIN2, WRN, RAB3GAP2, TUBB4B, NME3, DGKA,
SVIL, FAM3A, SPTAN1, PRKRIP1, PTGR1, CTSW, LRRK1, WDR11, ASTL, SCAPER, PPHLN1, CRACD, CDC16, NXPH2, SP3, VENTX, AKR1A1, AP5M1, MAP4K1, DCST1, SENP3-EIF4A1, PEBP4, MCTP2, TUBB1, TRIQK,
ACOT13, FOXP1, SYNDIG1L, PIM3, IRF2BPL, NRARP, YIPF4, GUCA1A, WDR5B, IRF7, POC1A, FAAP24, MAT2B, ATP13A4, MRPS18A, DYNC2I1, BTC, TRIM17, FAM240A, MRAP, MCM8, GSTCD, DEFB1, DNAJB9, SLC9A3,
NTAN1, ATG9B, KIAA0040, HMGXB4, CAMK2N1, DHRS2, SLC5A10, AKIP1, CCDC61, CGA, TUBGCP5, MMP17, FBXO38, ATP10B, USP42, ZNF552, RHBDL1, PLCXD1, NODAL, PCBP3, ATP6V0A2, LMAN2L, UBE2S, SREBF1, VPS51,
SNRPA1, MPG, MARCO, OTUD4, TAF15, GGT1, GPR65, CAMP, WDR72, TNFSF13, PDE3A, SEC14L5, ZNF43, TRIM65, RPL30, XYLT1, STXBP4, PTCD1, IGF2BP2, CELF6, GAREM2, BACE1, STRN3, NOC4L, PIGB,
DUSP3, SKP1, HTR3A, ARG2, MMACHC, CEP55, LRPPRC, ADCY7, CDR2, ZNF10, GPD1, ING3, DRD1, BTN3A3, LTO1, LRFN3, NGLY1, COL16A1, EFL1, NCR2, ATRAID, PPP2R2D, SDHA, SH3BP1, UBXN7,
PSPC1, SLC16A5, EZH1, METTL3, CREBRF, DCBLD2, DYRK1A, PPP1R16B, SDAD1, EIF2S1, RUVBL2, PRRT2, ATP23, CAMKK2, IL4I1, ADPRM, AP1S3, AFAP1, FAM169A, CRYBA2, LRRC7, C10orf53, NTNG2, TGOLN2, IKBKB,
PARS2, IL12RB2, PAFAH1B2, APRT, MAK16, DFFB, DEUP1, C17orf100, GPR20, GDE1, TEKT5, CIMAP3, ELL, PCLO, FBXO31, FOXJ3, MYPN, TEDC1, LRRCC1, DAND5, CYTL1, CWC27, ATP7B, ARHGAP9, KHDRBS3,
TMEM52, LCP2, TBR1, LRG1, CENPB, HLA-DRB5, TMEM182, MOV10L1, RTF1, MFN2, MARCHF8, GGT7, RHEX, PRKAB2, MCOLN2, AMMECR1, ZNF85, LINC02694, CHLSN, DPF1, SLC15A4, CYTIP, NPHP4, NUP54, ZFYVE26,
SLC5A1, PLEKHN1, ZNF285, PACSIN3, WDCP, MCM2, SNX16, MYO6, ATP2A2, TRPV1, SPECC1, TIPRL, LDLRAP1, AOAH, RGS9, TMEM62, SLCO2B1, LAMB1, LRRC4C, MBLAC1, UBE2Q2, LRRC61, ADCK2, SLC75A1, ALOX12B,
GALNT18, NTSR1, GP6, ZNF101, GSK3B, SRFBP1, PTP4A2, E4F1, HDDC2, PER2, HOMER2, TMEM97, PUF60, LTC4S, METTL2A, KRABD4, GNB5, FCHSD2, UBC, TLX3, CDCA7, EXOC1L, MAPKAPK2, TBCA, VPS4B,
DYNC2LI1, N4BP1, SAE1, TNRC6B, TWSG1, PLA2G4B, PIGW, NICOL1, PEX14, ART3, AMOTL2, PAPOLA, VCP, SIRT1, GTSF1, ATP11A, EDARADD, C5orf22, RASL11A, MAPK8IP2, OLA1, GRAMD1A, LGMN, MMRN2, LIFR,
HSPB6, PTBP1, MVK, APH1B, UPK3BL1, ZNF79, ART5, COPS8, EEF1E1-BLOC1S5, ZNF251, FUZ, GFI1, PLPP6, AZGP1, INAFM2, ZFAND1, IGFBP4, RUNX3, GFPT1, PGRMC2, SNAPC1, USP30, RNF38, HEG1, GTF2E2,
RPS13, SCYL3, HGFAC, ARHGEF40, ZNF263, ILKAP, NACAD, NEK1, AP5B1, CLTCL1, CD8A, ARL6IP6, NBPF11, FAR2, NAB1, ARHGDIA, BTBD7, RBFA, MYMK, IQCN, CHCHD10, SLC18A1, ZNF565, HMMR, SYS1,
GRINA, ZNF37A, FAM9B, TIAM1, CARMIL2, LPXN, ADRA1D, CNN2, PEX5, POLR3K, RIOX1, KCNJ5-AS1, TEX30, PARP8, NEURL2, PNN, NBEAL1, MARCHF2, SLC66A3, TPR, CNKSR3, RUNX1T1, GCNT2, ZNF586, UGT1A1,
BFAR, IMMP2L, SPMIP11, TOB1, CCT4, FTL, RASA1, CD320, GDPGP1, LRP12, POGK, STEAP3, PRKDC, MEIS2, SPICE1, FAM221A, PPM1A, HSD3B2, DDX49, SELENOK, PCDHA11, FA2H, NDUFB1, ATPAF1, TNFAIP3,
TPBG, HSPA1A, TOLLIP, METAP2, ULBP1, CIMAP1B, MARCOL, TANGO2, INTS10, CTSD, NRDE2, TREM2, ESS2, RFX8, SDF2L1, LIX1L, ZNF76, RNF227, CDHR3, PHGDH, CD93, WDR33, MFRP, TMEM250, DAGLA,
LACTB2, AKR1B15, SNTB1, MTRR, CALN1, TRIM25, HOXA7, GTPBP4, NSL1, SMIM20, NEGR1, HSPA1B, SLC1A5, SLC26A7, FLYWCH1, FOXN2, DCLRE1C, MAP2K1, TRAJ5, PPIB, IL7, CDCP1, PRR11, HADH, IGLV11-55,
LCN12, AAK1, IHH, GLRA2, ATXN7L3, CA2, RP9, C14orf93, KASH5, RIDA, TIMM8A, DR1, SAP130, GANAB, SMU1, OR56A3, NBPF19, DPEP1, KRTAP2-3, TAF10, NRN1, RAB3GAP1, POLRMT, CSRP1, B4GALT1,
REDIC1, ZSCAN23, PHACTR4, ABCD4, TEX264, SNX5, CMPK2, SGSM3, PRMT2IP, ZNF485, RGS14, ROPN1L, C6orf132, MCM5, THOC2, ZNF536, CEACAM16, FZD7, F8, CCDC163, AHRR, CST7, DDX10, DACH1, SACM1L,
EME2, MIX23, KRTAP10-3, PDHA1, CDKN1B, PRKAA2, FILIP1L, MTCH1, INSYN1, RFPL2, SERPINH1, GRAMD1C, ECE1, DNM3, RPS4Y1, PLOD3, BRPF1, ZNF324B, ZNF114, ATP8B4, MXD3, CHRNA5, PTPRN, CCDC125, IGFN1,
TMA16, KCNH5, IRAG1, FNTA, GTF3C4, WNT2B, CPEB2, TXNDC9, SRSF1, KLHDC4, FAH, ZNF561, KLHL36, SIAE, ZFY, RAB20, PRIM1, ZNF70, EFNA5, CHUK, LHX5, NOTUM, BRSK2, INKA1, ICA1,
THRB, KIF4A, PAXX, LRRC24, HMOX2, C8orf48, GK5, CTSS, ZNF230, KIZ, ZNF17, CBFA2T3, ERRFI1, EHMT2, ZNF713, TGFBRAP1, IGHV1OR21-1, TOMM7, RYBP, RAB4B, MRPL30, IDH1, CTBP1, IGSF11, ATP6V1C1,
MED29, SLC7A10, RGS10, FAM180B, MOAP1, ZDHHC6, SLC2A4RG, TRPM5, PIP4K2A, POLR2F, GLT1D1, LAMB3, WNT3, GOLPH3, NELFB, TLE4, SRSF11, ZNF282, CHST5, SLC4A1AP, NFATC2, SURF4, C16orf46, DACH2, GPR39,
PHKA1, SLC2A8, SLC3A2, LTA4H, TMTC1, PCDHGB5, MIPOL1, NOSIP, VPS18, ADAMTSL5, LRRC4B, SDC1, MYCBP, CLPP, CCDC144NL, AARS1, PRPF38B, C10orf90, LIG3, SLC25A39, DSCR4, KEAP1, GRAP2, LACTB, BRWD1
